Gene list: PMC5728719-elife-28415-fig2-data1.xlsx-13 Leader V 15 Leader DE Up txt-Name
Species: Homo sapiens
Database: Enrichr library Rummagene signatures
Study: PMC5728719
Set type: gene sets mined from supplementary tables of open-access papers
Resource: https://rummagene.com/

Labelled up (114):
- CCDC170 (coiled-coil domain containing 170)
- LGR6 (leucine rich repeat containing G protein-coupled receptor 6)
- PNPLA2 (patatin like domain 2, triacylglycerol lipase)
- KCNJ15 (potassium inwardly rectifying channel subfamily J member 15)
- USF1 (upstream transcription factor 1)
- HIVEP2 (HIVEP zinc finger 2)
- BCAS1 (brain enriched myelin associated protein 1)
- PCGF5 (polycomb group ring finger 5)
- ARX (aristaless related homeobox)
- CLIC6 (CLIC family member 6)
- SOX10 (SRY-box transcription factor 10)
- ADAMTS7 (ADAM metallopeptidase with thrombospondin type 1 motif 7)
- ITIH5 (inter-alpha-trypsin inhibitor heavy chain 5)
- ARMC3 (armadillo repeat containing 3)
- ERP27 (endoplasmic reticulum protein 27)
- PAQR7 (progestin and adipoQ receptor family member 7)
- SKAP1 (src kinase associated phosphoprotein 1)
- GAL3ST1 (galactose-3-O-sulfotransferase 1)
- SCIN (scinderin)
- TIE1 (tyrosine kinase with immunoglobulin like and EGF like domains 1)
- IFIH1 (interferon induced with helicase C domain 1)
- NINJ2 (ninjurin 2)
- FSTL5 (follistatin like 5)
- ALPK1 (alpha kinase 1)
- COL7A1 (collagen type VII alpha 1 chain)
- SNX18 (sorting nexin 18)
- MBP (myelin basic protein)
- DLGAP2 (DLG associated protein 2)
- ASTN1 (astrotactin 1)
- VWC2 (von Willebrand factor C domain containing 2)
- GPRIN3 (GPRIN family member 3)
- SMPD3 (sphingomyelin phosphodiesterase 3)
- IFITM2 (interferon induced transmembrane protein 2)
- STK32A (serine/threonine kinase 32A)
- RHOBTB3 (Rho related BTB domain containing 3)
- C1S (complement C1s)
- UNC5D (unc-5 netrin receptor D)
- SLC4A4 (solute carrier family 4 member 4)
- IGSF1 (immunoglobulin superfamily member 1)
- NAALAD2 (N-acetylated alpha-linked acidic dipeptidase 2)
- SACK1A (scaffolding CK1 anchoring protein A)
- MMP17 (matrix metallopeptidase 17)
- CWH43 (cell wall biogenesis 43 C-terminal homolog)
- PIK3AP1 (phosphoinositide-3-kinase adaptor protein 1)
- ANKRD33B (ankyrin repeat domain 33B)
- NKAIN1 (sodium/potassium transporting ATPase interacting 1)
- FBXO16 (F-box protein 16)
- MYRIP (myosin VIIA and Rab interacting protein)
- CRNN (cornulin)
- GRIA3 (glutamate ionotropic receptor AMPA type subunit 3)
- NEU4 (neuraminidase 4)
- KNDC1 (kinase non-catalytic C-lobe domain containing 1)
- ITGA2 (integrin subunit alpha 2)
- PKP1 (plakophilin 1)
- OSR1 (odd-skipped related transcription factor 1)
- JAKMIP1 (janus kinase and microtubule interacting protein 1)
- KCNJ8 (potassium inwardly rectifying channel subfamily J member 8)
- CRYBA2 (crystallin beta A2)
- GRPR (gastrin releasing peptide receptor)
- GTF2A1L (general transcription factor IIA subunit 1 like)
- ADAM8 (ADAM metallopeptidase domain 8)
- LMX1A (LIM homeobox transcription factor 1 alpha)
- BAIAP2L2 (BAR/IMD domain containing adaptor protein 2 like 2)
- MGP (matrix Gla protein)
- IQSEC3 (IQ motif and Sec7 domain ArfGEF 3)
- ADCY8 (adenylate cyclase 8)
- ITGBL1 (integrin subunit beta like 1)
- REEP6 (receptor accessory protein 6)
- LAMTOR1 (late endosomal/lysosomal adaptor, MAPK and MTOR activator 1)
- USP13 (ubiquitin specific peptidase 13)
- NR4A2 (nuclear receptor subfamily 4 group A member 2)
- PKDREJ (polycystin family receptor for egg jelly)
- RBPJL (recombination signal binding protein for immunoglobulin kappa J region like)
- GOLPH3L (golgi phosphoprotein 3 like)
- CSMD1 (CUB and Sushi multiple domains 1)
- NOG (noggin)
- IL16 (interleukin 16)
- NTRK1 (neurotrophic receptor tyrosine kinase 1)
- PADI1 (peptidyl arginine deiminase 1)
- TMEM116 (transmembrane protein 116)
- PPM1L (protein phosphatase, Mg2+/Mn2+ dependent 1L)
- FRS3 (fibroblast growth factor receptor substrate 3)
- MYL4 (myosin light chain 4)
- GAB3 (GRB2 associated binding protein 3)
- CATSPERE (catsper channel auxiliary subunit epsilon)
- RGS1 (regulator of G protein signaling 1)
- DRC11 (dynein regulatory complex subunit 11)
- HBZ (hemoglobin subunit zeta)
- COL9A3 (collagen type IX alpha 3 chain)
- MCMDC2 (minichromosome maintenance domain containing 2)
- GLIS1 (GLIS family zinc finger 1)
- CABCOCO1 (ciliary associated calcium binding coiled-coil 1)
- TDRD6 (tudor domain containing 6)
- PLP1 (proteolipid protein 1)
- TRPM3 (transient receptor potential cation channel subfamily M member 3)
- MAP3K19 (mitogen-activated protein kinase kinase kinase 19)
- NR5A1 (nuclear receptor subfamily 5 group A member 1)
- TRIM27 (tripartite motif containing 27)
- CSMD3 (CUB and Sushi multiple domains 3)
- RDH8 (retinol dehydrogenase 8)
- PDE6H (phosphodiesterase 6H)
- IFITM3 (interferon induced transmembrane protein 3)
- ANKEF1 (ankyrin repeat and EF-hand domain containing 1)
- RIPK4 (receptor interacting serine/threonine kinase 4)
- MATN3 (matrilin 3)
- CSGALNACT1 (chondroitin sulfate N-acetylgalactosaminyltransferase 1)
- EPHX4 (epoxide hydrolase 4)
- OTOGL (otogelin like)
- HNF1B (HNF1 homeobox B)
- CDH7 (cadherin 7)
- HAPLN2 (hyaluronan and proteoglycan link protein 2)
- KIAA0513 (KIAA0513)
- TFAP2B (transcription factor AP-2 beta)
- RAP1GAP2 (RAP1 GTPase activating protein 2)
